Gene list: PMC8104016-hcg-12-e002353-s006.xlsx-mTHP-1-LPS Prom-Distal-RefSeq Name IRF6
Species: Homo sapiens
Database: Enrichr library Rummagene transcription factors
Study: PMC8104016
Set type: gene sets mined from supplementary tables of open-access papers
Resource: https://rummagene.com/

Genes (1181):
WNT5A, CROT, AMIGO2, YPEL2, SLC46A3, CMSS1, ARHGEF3, GPR52, DMD, KLHDC10, DSG3, PTPN3, SIGLECL1, IER5, DMP1, PRSS37, PATE4, ATP6V0D2, PAX5, SGK1, NTM, EDN2, NAT2, ZNF366, CACNA1E,
DTNA, TTC29, REN, PCDHB3, TTC39A, MCTP1, TOMM6, RAB29, SAMD5, FBRS, THSD7A, MFSD2A, COL9A2, LIMS1, EIF4G3, PPT1, TAAR9, WFDC5, NREP, KLHL38, RXRG, GPR183, TMEM154, CSGALNACT1, TP53I11,
GNRH1, KLHL20, ABI3BP, ABCB11, ELF1, CCDC30, HPX, TRIM67, SPINT3, PABPC4, CACNG7, FRMD6, SMIM18, LAMC1, HDAC3, PCDH12, RNF43, BEST1, SGMS2, PSG1, MID1, CDH18, RRM2, RPL22L1, TGFB2,
VGLL4, CCDC196, CCDC33, MAST4, PKLR, TRIQK, ARHGAP24, EPHX1, SFTPB, KIAA1217, EIF2AK3, DECR1, FREM1, VRK2, APOL3, FRMD3, BLZF1, GBP1, TAS2R3, LPP, RSPH4A, ABL2, RARA, PI4KB, HOXD13,
CCDC152, FBXO8, PRKCE, FABP5, PDZK1IP1, GPR119, ELMO1, SMPDL3A, SFT2D1, GLIPR1L1, MEF2D, RANBP6, GRAMD2B, TPM3, FGR, DISC1, GCG, IGSF10, STK3, RNF122, BICRAL, HTR2B, ARHGAP32, GRAMD1C, ARID3C,
WFIKKN2, PDZRN3, SLC18A1, PATE3, SLC25A31, MYCL, NFIX, NCOR2, C5, MND1, RAET1L, TLR3, NPR1, ERCC8, CRYBB2, STMN2, AMOTL2, EYA1, FBF1, SLC30A10, FGF14, TMOD4, ZNF397, ERBB2, RRP15,
CEACAM6, GJA1, SSR2, DEPTOR, TREML1, NGDN, SLC24A2, YAE1, RAET1E, CLEC6A, DDR2, KRT78, TBX15, GP2, NUP107, PRDM1, ENPP2, LRP1B, DPAGT1, ZPBP, BCAR3, ORC1, STX7, BUB1B-PAK6, ZNF608,
RBM43, RAX, CAPN8, TAS2R41, USP7, RASGRF1, PACC1, CCNB1IP1, ADH1C, RAET1G, GSTA2, SNX18, METAP1D, DIXDC1, SLC7A2, BDH1, ANO4, BIRC3, SOX5, GAS7, GBP3, ABCC9, BRIP1, RIMS2, MAP7,
FOXJ3, GAB2, CCKAR, CXCR4, EPB41L2, ALS2, HES3, SPTBN1, NOL4, DSG1, PRKACB, TMEM200A, SPINK1, BBS10, PDE1A, MAP2, CTNNA1, SLC45A4, CPED1, ABRA, G6PC2, APOBEC2, MYLK, RHOJ, SLC22A2,
LEKR1, MB21D2, RGS20, ERCC4, SLC7A8, GABRG2, SYTL2, ACTBL2, RGS7BP, TNFSF15, DEFA5, AGT, HINT3, TNR, PPP2R2C, ADCY8, GRAP2, STEAP4, CATSPERB, BTBD9, PGK2, GPRC6A, CMC1, DPYSL3, SLC22A25,
ABLIM3, THBS1, CA2, KLHL31, EHD1, USP24, FGD4, CHRNA1, SIDT1, SLAMF9, TMEM100, CDH26, HSPA5, MYL7, ECSCR, APBA2, SNAI2, BMP5, TTC23L, RPUSD4, PKIB, CNOT7, GRK1, COL9A1, PHLDB2,
FKBP5, POLR1A, MCC, WEE2, PLD5, SLC2A12, SULT1C4, PDCD1LG2, EPHB3, PPP1R12B, AQP9, TSHZ2, SPRR2D, DLK2, ZC3H4, PEX5L, UBLCP1, NOAZFP, JMJD1C, PDE7A, NRXN1, NCF2, ABCB5, SULT1C3, CD226,
PRRC2B, NAV2, GALNT9, PPIE, CARD14, KCNJ1, CA1, SCAPER, AHCTF1, NDUFA5, TUBE1, GLO1, NUDT4, GSS, GBP2, SIM1, MYL1, ANO6, OTUB1, PWWP3B, TMEM9, FCRL6, PTPRB, BEND4, SLC22A10,
FMOD, SIPA1L2, KCNQ4, CYP8B1, TREM2, RSAD1, TOR3A, TGFBR3, BATF, POGZ, SEMG2, SMCO2, SPAG9, SLC25A25, SLC8A1, TFB1M, TXNDC2, BCAS3, CABLES1, ATP6V1G3, PRR9, TAAR1, FMN1, ICA1L, NFIB,
NAP1L1, PDRG1, TPRG1, NDST3, CFAP65, ADORA3, RFPL4B, ZNF648, SEMA3E, SCPEP1, CPA6, KCNA2, TBPL1, KIF5C, MRPL13, SLC1A2, TRPM3, SPINK14, RABIF, SPATA7, GDAP1, OSBPL6, CELF1, MYH3, CCL11,
KLHL13, AADAT, NPFFR2, C1QTNF5, GINS3, ATP2C1, ANAPC1, VOPP1, TFDP2, UACA, ADGRF1, NOXRED1, HSD17B2, IL1A, PTPRE, MRPS33, VWA5A, TGM2, SLC9A2, ARHGEF12, CAMK1G, CCL8, FYN, TMCC1, KRT12,
NKX2-6, LNPEP, SMAD3, PSG3, NLGN1, CHRNA2, THEM4, ZNRF1, GLRA2, IFNGR1, FAR2, KLHL32, CAPN9, TIMP3, RXFP2, CASP4, CECR2, PPP1R1C, PRDX5, PDE4B, CD200R1, MASP1, SIAH1, PLS1, SF3B5,
PCDHB12, TEX15, PRKAA2, DPH2, ALDH1A2, PCDHB11, MTTP, HCRTR2, PBK, CD52, TGIF1, PGM1, SLA, AIDA, MITF, SCTR, ARMC5, PDE7B, P2RY12, RIMS3, ERI1, BMPR1B, SIGLEC1, MDGA2, MEP1A,
AGXT2, ATP2C2, SH2D2A, DENR, SGK3, MYCLP1, TM2D1, RAG1, SERPINA12, ELF2, TMEM14A, FMO2, UNC5CL, GALNT5, PBXIP1, MAGOH, MYOZ2, ST8SIA1, CCR2, LMO1, DNAJA2, MARK2, PLXNA2, ACRV1, STON1,
TECTA, CEP290, CLCA4, P2RY14, TRAK1, CLEC14A, GPR63, KDM4A, PPP1R14C, RBPJ, NEMF, SMAD7, NUBPL, CSDE1, WDR38, INSC, AHSG, NEDD4L, HEY2, EVX1, RABGAP1L, KLF9, CASQ1, PNPLA1, ADAMTSL1,
TMPRSS13, LAMA3, PKHD1, MFRP, ZFHX3, CEACAM7, WWTR1, HINT1, APOBEC4, SPRR2G, FABP5P3, BET1, RLF, TMEM196, AFG1L, SV2A, QRFP, TNIK, C8orf44-SGK3, TPD52L3, SPRR2B, ARL14EP, PI15, CD36, CCDC182,
CD2, EIF3H, MNDA, ANKRD28, EXTL2, PCDHB1, S100A9, DST, SPATA4, CNST, GJA10, VSIG8, MIXL1, KCNJ9, RORC, ADAMTS8, HS3ST5, ASZ1, ESRRG, SORL1, MAP3K5, HRNR, AURKA, RCAN3, CTSK,
MAML3, LDAF1, OOSP2, GOPC, SEC24D, STON1-GTF2A1L, TRIM55, NCALD, SPRR2E, SORBS2, EMCN, CFAP45, ERG, PACSIN2, TTF2, HNRNPCL4, SLC35A3, PTPRK, RCL1, ATG5, IL20, GNAT2, MCTP2, MRTFA, HOXD3,
PAQR8, ENPP4, PTPRR, RARB, RAB30, TRPS1, S100A11, PPP2R5E, CHN1, MEF2A, TRIM2, CUEDC1, GUCA2B, STX19, CTPS1, GABRA4, LECT2, SPIC, PRR18, CEACAM1, TDRKH, CENPL, RUFY3, RNF157, TNIP3,
TRAPPC3L, PHF3, CALCRL, NAPSA, TAS2R38, CDC42EP4, NRCAM, TCP11, GREM2, CRYGS, GAB4, CD247, TMCO2, MMP27, AXDND1, RFT1, TNFAIP8, ACMSD, PIK3C2B, FSTL5, GOLT1A, BOLL, HBEGF, PHACTR3, SPATA13,
RUNX1, FBXW11, CRH, EPHA6, DSE, PSD3, SPAG1, SLC16A4, TSEN15, CPSF2, CXCR6, SLC22A9, TSC22D1, IQGAP3, GPR87, SHOC1, SRSF12, ADGRL2, USP50, RASSF8, PPARG, ETFBKMT, EHMT1, CEMIP, SCIN,
SAXO1, C1QTNF7, ETV1, RAB3GAP2, DIRAS2, IGDCC3, F13B, GIMD1, LZTFL1, AARS2, PLEKHA5, NT5C1A, ERAP1, GSTA1, MCMDC2, NAT1, MIA3, RXFP4, IL9, CLPS, PUS3, NRG1, SDAD1, CCR5, HAPLN2,
PCDHB9, DAP, DOCK10, ABTB2, ACSBG1, FANCE, FGF13, CD86, HOXD10, SPTA1, PCDHB2, ADGRF4, SMAP2, ADH1B, CRHR2, DCHS2, FOXP1, EPYC, CSMD3, KHDC1, TJAP1, FJX1, NDST4, FSBP, PCDHA11,
ADAM18, PGLYRP3, BCL2L13, SLAIN1, SDC2, MS4A8, SMG6, ANGPT1, PPFIA4, LDLRAD4, COL14A1, GTF2F2, PDE3A, ESAM, LCN2, ESR1, MEIS2, STC1, MMADHC, HEPACAM, GHR, CCDC163, MRPL39, DMRTB1, DEFB135,
SPG11, SH2D6, ALDH4A1, TCF4, MOB3B, DYRK3, ATF3, THY1, ABCA12, SVBP, PDE4D, TENM2, NELL2, MOBP, MARCKS, SCRN2, CEACAM5, PSG7, CFAP141, SEL1L, LRRC66, NPY2R, TRIM69, COLEC10, KIF3C,
GPR176, CCL13, SHPRH, KCTD1, HNRNPC, SERPINB13, PATE2, GATAD2A, CALD1, IFITM10, CPB2, MYO1H, KHDC1L, PCDHB10, TM2D3, CNTD1, CNIH3, GSTA5, MTCL3, NDUFAF6, RGSL1, CTSW, CAP1, PROK1, PSG4,
LRRN3, NMNAT2, COL10A1, JAML, IKBKB, HNRNPCL1, IYD, MIX23, GCNT1, NHLH1, ZBTB39, DPY19L4, APOL1, ZFP69, GNL2, ARTN, SLC39A8, SPRR2F, LNX1, EXO5, PBX1, LRRC63, CCDC80, SMARCA2, ARHGAP25,
SYNPO2, CRIP3, TEDDM1, SNAPIN, GRAMD1B, RHBDF2, OLFM3, HPGDS, CEACAM20, KLK4, TRIM14, TNFRSF17, SHC3, CEBPD, THEMIS, EDARADD, DLG1, SEMA3C, SPECC1L, CHI3L1, ABCA1, EFCAB5, ESR2, NOSTRIN, TMCC2,
MLIP, NGLY1, FOXP2, SLC5A7, ARL4D, PPFIA2, RAPGEF4, CHRNA6, OPTC, RHAG, RASAL2, HOXA2, FGF9, GFUS, FCGR2A, ZNF691, ATP2B4, ELF3, IL3, GPR88, EPGN, CCDC134, ANKRD42, ADGRF5, RGS3,
TRIP12, PSG6, HAUS5, ABCD2, SPRR2A, PPP2R3A, AOAH, PC, SMIM35, RSPO1, SPP1, CASP5, RERE, NHLH2, CDON, LMO2, SEPTIN9, RCBTB2, COG8, CCER1, APOL4, MS4A1, FGF1, DKK4, CSF1R,
PCDHGA2, ADH1A, CA13, FOXN2, SAMD4A, OC90, GRHL2, DHDDS, NEUROD6, PPFIBP2, SIGLEC24P, RTP2, RNASEL, SRP9, LHX6, TTC39B, PPFIBP1, ROBO4, FCRL2, TRPC7, INSL6, BDH2, RHBDL2, NPTN, RHBG,
CPS1, RAD51D, HPCAL4, UMODL1, AAAS, TNNC2, SCP2, EDN1, GABRR3, PGC, OLFML3, RD3, RPL27A, FCRLB, PDE4DIP, AMPD1, KANK1, PLPP5, MRPL44, CHD1, WIPF1, RP1L1, TP63, ARHGEF33, NPY1R,
ANK2, PDSS2, GPR37L1, GPATCH8, PYHIN1, PRICKLE4, TIGD2, HDAC9, HHAT, SERPINB5, FBXW2, LMOD3, KRT28, AHCYL2, STX5, CSTL1, ABCC12, OOSP1, DENND1B, COL6A6, KLHL6, DUSP10, CORO2B, HNRNPCL2, CATSPER4,
TNFRSF11B, ADH5, CFAP276, ITPKB, LRFN3, OXR1, NOG, IBTK, STARD13, PSG8, ALDH9A1, GPR83, KCNA3, AHCYL1, PLET1, PNOC, SRGAP1, PLPPR1, ZNF202, FRK, PLPP3, UTRN, TNFSF10, SNTB1, CTNNA2,
SLC26A7, RGS7, PRSS54, BNIPL, TFEC, PPP2R2B, EDEM3, HSD11B1, AFF3, OPRM1, NAMPT, RGS8, RBIS, MTUS1, HNF4G, KCNJ16, EIF3E, CEP162, NFASC, SP110, TAS2R40, TPBG, USP49, LRRC39, NKAIN2,
CPNE1, LIPC, GJD3, FLVCR2, KCNA10, TRAF3IP3, NFRKB, CLASP2, LTBP1, TMEM71, CRBN, PRR16, CEP85, DDI2, LRRC4C, GOLGA7, GPR21, CD5L, SLC38A9, TCHHL1, IPCEF1, CACYBP, CEP85L, NR5A2, DLC1,
RIT2, MAP3K7CL, CCL17, PPARD, MAB21L1, KRT77, DSG4, CCR6, APOL2, PNLDC1, ETS1, DLG2, MICAL3, DPY30, PDIA6, HS2ST1, G0S2, PKD1L1, PSG9, CLIC5, UBL3, SLC16A7, ANKS1B, CCR9, HEYL,
REP15, COP1, DNAAF11, TRIT1, HNRNPA0, RUNX1T1, PRDM14, MCM3, LINGO1, MRAS, DHRS9, SYT1, STIL, USH2A, SEMA5B, KCNK2, KCNIP4, GSTA3, ZDHHC1, TREH, NTS, MAPRE3, GNAI3, ECM2, SCHIP1,
DPP10, ECE1, GPRIN3, SPDEF, MMRN1, KCNMB2, CCDC82, HNRNPU, AMMECR1, ANKRD46, NTPCR, RIMS1, TCIM, EBF2, SCG5, QTMAN, KAZN, TAAR2, RUSC2, HIVEP3, ESM1, LGR6, ADH7, TPP2, DHX8,
SHF, CAPS2, SOX6, ZMPSTE24, HAO1, RPS6KA2, RPTN, IL15, TUSC3, ADAMDEC1, LRRC17, SMCO4, LELP1, CDHR3, SKAP2, SCML4, RNF220, YIPF1, CCR4, CD200R1L, CPA4, CITED4, STX11, CORIN, LTN1,
KLHL3, TRAF5, PLCB4, PAK6, RASA1, UBE3A, SLC8A3, FGG, GCM1, RAB37, ANAPC10, ROBO1, APELA, MRPS28, LYRM7, NMNAT3, UBE4A, SEMG1, CDKL4, SYT16, ATXN7L1, CRIPT, KMO, SACS, KCNH1,
FBXO5, RGS1, PNISR, GRXCR2, LEMD1, CCSER1, ZMAT3, DKK2, IL22RA2, PCDHB7, LARP7, CXCR5, SCOC, SULF2, TNFSF4, GPATCH2, TMEM225, NCOA7, PTPRF, ERMAP, NHSL1, DDX19A, SLMAP, CDX2, PITPNC1,
IRAG1, TUFT1, ADAT2, ACVR1C, LYVE1, TNP1
